Disease: intermittent claudication
Species: Xenopus laevis
Database: Alliance of Genome Resources disease annotations
Description: A symptom complex characterized by pain and weakness in SKELETAL MUSCLE group associated with exercise, such as leg pain and weakness brought on by walking. Such muscle limpness disappears after a brief rest and is often relates to arterial STENOSIS; muscle ISCHEMIA; and accumulation of LACTATE.
Identifier: DOID:3669
Synonyms: Charcot's syndrome; intermittent vascular claudication
Parent terms: is a arteriosclerosis; is a Signs and Symptoms
Evidence codes: IEA electronic annotation

Associated genes (2):
- agxt2.L (alanine--glyoxylate aminotransferase 2 L homeolog): implicated via orthology, IEA based on AGXT2 (Hsa)
- agxt2.S (alanine--glyoxylate aminotransferase 2 S homeolog): implicated via orthology, IEA based on AGXT2 (Hsa)
